Disease: Holoprosencephaly, Ectrodactyly, and Bilateral Cleft Lip/Palate
Species: Homo sapiens
Database: Rat Genome Database disease ontology annotations
Identifier: DOID:9004955
Synonyms: Hartsfield-Bixler-Demyer syndrome; Hartsfield Syndrome; HRTFDS
Parent terms: is a intellectual disability; is a holoprosencephaly; is a cleft palate; is a Congenital Hand Deformities; is a BILATERAL CLEFT LIP
Evidence codes: IAGP association of genotype and phenotype

Genes annotated directly (1):
- FGFR1 (fibroblast growth factor receptor 1): IAGP from ClinVar; IAGP from OMIM; IAGP from ClinVar PMID:10861678; 14 more
